# CG9609 (uncharacterized protein)

Organism: Drosophila melanogaster
Source: ChIP-Atlas target genes
Method: ChIP-seq peaks within 1 kb of the transcription start site, averaged over public experiments; at most 1,000 genes are listed

Genes ranked by mean peak score (532):
ORY, CG9932, robo2, pnt, cv-2, Exn, rib, blow, Eip75B, apt, pum, kek1, caps, IP3K1, daw, cpo, kay, bbg, Hers, vkg, dally, ush, CG2224, CDase, sick,
Lmpt, beat-IIIc, bnl, Glut4EF, emc, CG34136, Reg-2, Pde8, Tgi, stg, CG45544, CG1146, DIP-epsilon, CG13982, CG7991, esg, SCaMC, KP78b, KP78a, ttk, wg, Hsp70Ba, phol, CG3552, CG3437,
Su(z)2, elB, ftz-f1, pdm3, lola, Tet, pyr, Bcat, Col4a1, Mrp4, mtgo, Tob, trol, LanA, mwh, LysB, Pdp1, Men, Imp, RhoGAP18B, CG10348, fng, CG1628, fok, zfh1,
Diap1, Mnr, Gmap, ana, Hr3, CG46321, CG6847, tai, bab2, dsx, lama, CG46456, Tep4, Timp, fru, knrl, CG42524, CG6006, E(spl)m3-HLH, CG43711, cwo, Pdk1, CG9896, betaTub60D, tna,
zormin, LpR2, noc, Sesn, CG46429, Pino, pxb, RapGAP1, Jupiter, mura, blot, aralar1, tsh, Mur2B, CG17834, sgl, RhoL, Rtnl1, Pfrx, Moe, Pepck1, CG45087, dac, Hsp70Ab, Hsp70Aa,
Sema5c, TM4SF, CG31522, Hr38, Dif, thw, Ntan1, CG12290, Kr-h1, sqz, Gadd45, Rgl, sty, M7BP, mthl14, E(bx), rut, Ets21C, IP3K2, Adk3, CG4733, CG32816, CG31729, shot, Nadk1a,
CG13917, CG13252, CG11883, bun, ctp, kra, SecS, Ubi-p63E, Alp4, yuri, Eip78C, CG5455, Lim1, AdamTS-A, Hsp70Bb, Psc, CG31183, ps, l(1)G0320, RpS28b, jdp, Pax, CG13085, Alp12, Syp,
NFAT, His2B:CG33868, His2A:CG33865, His2A:CG33862, His2A:CG33850, His2A:CG33847, His2A:CG33844, His2A:CG33841, His2A:CG33838, His2A:CG33835, His2A:CG33832, mtTFB1, Ccdc56, CG11658, Gs1, His1:CG33813, His1:CG31617, a, crol, olf186-M, CG7900, Ste:CG33247, Ste:CG33243, Ste:CG33239, Ste:CG33238,
Ste:CG33237, RnpS1, Ncc69, skd, Maf1, Toll-7, His1:CG33864, His1:CG33849, His1:CG33846, His1:CG33843, His1:CG33840, His1:CG33837, His1:CG33804, CLIP-190, salm, mthl5, wech, QC, fz2, Rel, Nmdmc, Mst85C, dnr1, CG5707, L,
CG1090, CG6424, CG46315, ptc, ITP, tara, mirr, srp, Zasp52, SNF4Agamma, Fmr1, jim, Ilp8, bowl, p, CG8036, His2B:CG33904, His2B:CG33898, His2B:CG33896, His2B:CG33894, His2B:CG33892, His2B:CG33890, GstE12, shn, Doa,
Rsbp15, CG4860, for, PH4alphaEFB, Msp300, Ser, His4:CG33909, His4:CG33905, His4:CG33903, His4:CG33901, His4:CG33889, His4:CG33887, His4:CG33885, His4:CG33883, His4:CG31611, His3:CG33866, His3:CG33863, His3:CG33860, His3:CG33857, His3:CG33854, His3:CG33851, His3:CG33848, His3:CG33845, His3:CG33842, His3:CG33839,
His3:CG33836, His3:CG33833, His3:CG33815, His3:CG33812, His3:CG33809, His3:CG33806, His3:CG33803, His3:CG31613, His2A:CG33808, CG6891, CCKLR-17D3, Oatp74D, Ugt302C1, fz, Act5C, CG10433, Sec61alpha, CG32369, trbl, Prps, CrebA, CG4267, Hnf4, raw, par-1,
mei-W68, Inx2, Trf2, CG7255, CG12224, His3:CG33830, His3:CG33827, His3:CG33824, His3:CG33821, His3:CG33818, Snoo, CG5953, shep, fray, Su(var)2-HP2, Sec61beta, CG30389, pes, ctrip, CycE, CG1927, CG2747, tou, mor, Hel89B,
salr, Sam-S, RpL7-like, JhI-21, CG34164, CG30089, mam, Vti1b, Vha100-2, His4:CG33875, His4:CG33873, His4:CG33871, His4:CG33869, His1:CG33861, His1:CG33858, His1:CG33855, Thor, ham, Csk, nub, gem, CG46319, subdued, chrb, Gel,
omd, mbl, flfl, CG43736, peg, CG6126, CG31287, Mes2, FER, His1:CG33852, His1:CG33807, His1:CG33801, Pect, CG42709, CG16972, unc-5, Ste:CG33246, egr, Pgk, Bacc, PI31, ADD1, E(Pc), CG5151, Svil,
CG11629, cher, spz, CG10165, moody, Mob2, Mmp1, Gdh, Daxx, Jheh2, red, Ste:CG33245, Ste:CG33244, Reg-5, His2B:CG33910, His2B:CG33908, His2B:CG33906, His2B:CG33902, His2B:CG33900, His2B:CG33888, His2B:CG33886, His2B:CG33884, His2B:CG33882, His2B:CG33880, His2B:CG33878,
His2B:CG33876, His2B:CG33874, His2B:CG33872, His2B:CG33870, CG32115, Ste:CG33242, Ste:CG33241, Ste:CG33240, MP1, CG6333, Btk, dpr1, sqd, Cyt-b5-r, CG43051, CG17928, jing, mlt, lz, c11.1, CG30046, His1:CG33831, His1:CG33828, His1:CG33825, His1:CG33822,
His1:CG33819, His1:CG33816, His1:CG33810, Mekk1, Naprt, Mmp2, CHES-1-like, GEFmeso, CG42697, Tret1-1, CPT2, TP53INP, CG12768, Tlk, foxo, Ziz, CG7627, Samuel, CG30283, Gale, Tmem131, ATPCL, E(spl)mbeta-HLH, eIF1A, Vps39,
PCID2, CG6083, Apt1, ogre, MFS3, Gyg, Trl, Tl, CG14253, scyl, CG43248, sesB, CG9521, CG42673, CG30195, CG2852, grk, CG42327, Glyp, inv, His2B:CG17949, His2A:CG33829, His2A:CG33826, His2A:CG33823, His2A:CG33820,
His2A:CG33817, His2A:CG33814, His2A:CG31618, E23, Atpalpha, Dad, CG7841, kl-5, udd, Cul4, bru2, beta-Man, Mettl3, KrT95D, Apoltp, step, bol, hdly, aux, HisT, Gdap2, AcCoAS, Cka, CG12896, dve,
CG9265, Hipk, GstD4, GstD3, GstD2, Cypl, CG5704, mrt, CtsL1, CG42806, aop, cbt, Rac2, wor, CG9360, CG18547, Mad, Rtca, CG4199, CG33640, Cyp6a9, Cyp6a20, CG6163, Ptp99A, Mbs,
wnd, sug, msi, east, pnr, Gbs-70E, E2f1
